Organism: Mus musculus
Source: MSigDB 2026.2.Mm, Mammalian Phenotype Ontology

Members (28):
Adcy3, Adcyap1, Agtpbp1, Brinp1, Ccdc141, Cckbr, Cdh23, Chrna4, Ckmt1, Cplx2, Crhr2, Ddo, Dlgap4, Drd3, En2, Espn, Gpr88, Gria2, Grn, Ndufs4, Nmur2, Otc, Oxt, Ppt1, Pstpip2,
Pth2r, Selenop, Tmem160

Gene list: MP_DECREASED_GROOMING_BEHAVIOR
reduced amount of time spent cleaning and/or keeping outward appearance tidy (self, mate or offspring)
Exact source: MP:0001442
